GTEx eQTL 2025
Organism: Homo sapiens
Source: Harmonizome
Significance values for all gene-SNP pairs testing likelihood that SNP affects gene expression

LAMA1 (chr18_7084942_T_C_b38; SNP on Chromosome 18 (Genotype Tissue Expression, rs2065551))
CD99 (chrX_2698739_C_T_b38; SNP on Chromosome X (Genotype Tissue Expression, rs311038))
ATG4C (chr1_62766178_C_G_b38; SNP on Chromosome 1 (Genotype Tissue Expression, rs10889376))
CCDC40 (chr17_80047461_T_C_b38; SNP on Chromosome 17 (Genotype Tissue Expression, rs7212643))
EBPL (chr13_49691612_G_C_b38; SNP on Chromosome 13 (Genotype Tissue Expression, rs7337524))
WDR75 (chr2_189442861_G_T_b38; SNP on Chromosome 2 (Genotype Tissue Expression, rs10193669))
PSD4 (chr2_113184192_A_C_b38; SNP on Chromosome 2 (Genotype Tissue Expression, rs3791334))
INPP5B (chr1_37901732_C_T_b38; SNP on Chromosome 1 (Genotype Tissue Expression, rs28469609))
CBLL1 (chr7_107853365_C_T_b38; SNP on Chromosome 7 (Genotype Tissue Expression, rs56790583))
VKORC1L1 (chr7_65801420_C_T_b38; SNP on Chromosome 7 (Genotype Tissue Expression, rs7798288))
ULK4 (chr3_41840309_T_C_b38; SNP on Chromosome 3 (Genotype Tissue Expression, rs9830064))
TAF9B (chrX_78260680_T_C_b38; SNP on Chromosome X (Genotype Tissue Expression, rs74767510))
KCNS3 (chr2_17886588_T_C_b38; SNP on Chromosome 2 (Genotype Tissue Expression, rs6758967))
ZNF257 (chr19_22110904_C_A_b38; SNP on Chromosome 19 (Genotype Tissue Expression, rs7253490))
VAMP1, TAPBPL (chr12_6471083_T_C_b38; SNP on Chromosome 12 (Genotype Tissue Expression, rs2072378))
LAPTM4B (chr8_97849128_C_G_b38; SNP on Chromosome 8 (Genotype Tissue Expression, rs4452774))
ERCC3 (chr2_127351025_T_C_b38; SNP on Chromosome 2 (Genotype Tissue Expression, rs72845993))
APIP (chr11_34895110_C_T_b38; SNP on Chromosome 11 (Genotype Tissue Expression, rs61734605))
AVEN (chr15_34018399_C_T_b38; SNP on Chromosome 15 (Genotype Tissue Expression, rs7162140))
GUCA1B (chr6_42207246_C_T_b38; SNP on Chromosome 6 (Genotype Tissue Expression, rs9381159))
ZFAND2A (chr7_1161209_G_A_b38; SNP on Chromosome 7 (Genotype Tissue Expression, rs2949204))
CNTLN (chr9_17323256_C_T_b38; SNP on Chromosome 9 (Genotype Tissue Expression, rs10963034))
TRIM2 (chr4_153254077_G_C_b38; SNP on Chromosome 4 (Genotype Tissue Expression, rs72727887))
NME4 (chr16_395418_T_C_b38; SNP on Chromosome 16 (Genotype Tissue Expression, rs4399536))
KLHDC8A (chr1_205357955_G_C_b38; SNP on Chromosome 1 (Genotype Tissue Expression, rs1857508))
PLCB4 (chr20_9020207_T_C_b38; SNP on Chromosome 20 (Genotype Tissue Expression, rs6140828))
HLA-DQB2, HLA-DQA1 (chr6_32663718_T_C_b38; SNP on Chromosome 6 (Genotype Tissue Expression, rs9274261))
ECRG4 (chr2_106065334_TG_T_b38; SNP on Chromosome 2 (Genotype Tissue Expression, rs5833168))
NUP54 (chr4_76150514_A_G_b38; SNP on Chromosome 4 (Genotype Tissue Expression, rs58822235))
PMS1 (chr2_189747977_C_T_b38; SNP on Chromosome 2 (Genotype Tissue Expression, rs11685425))
